supramolecular fiber
Rattus norvegicus, Gene Ontology annotations

A polymer consisting of an indefinite number of protein or protein complex subunits that have polymerised to form a fiber-shaped structure.

Identifier: GO:0099512
Parent terms: is a supramolecular polymer
Child terms with annotated genes: microfibril (14); myosin filament (14); contractile muscle fiber (265); elastic fiber (29); cytoophidium (3); collagen beaded filament (6); polymeric cytoskeletal fiber (638)
Aspect: cellular component
Further genes annotated only to more specific terms: 901
Evidence codes: IDA direct assay; IEA electronic annotation; ISO sequence orthology

Genes annotated directly (5):
- Des (desmin): located in, IEA
- Odam (odontogenic, ameloblast associated): located in, ISO
- Ssna1 (SS nuclear autoantigen 1): located in, ISO
- Ocm (oncomodulin): located in, IDA (part of inner plexiform layer of retina; exists during response to wounding) PMID:16699509
- Snca (synuclein alpha): located in, IEA; ISO
